# trehalose biosynthetic process

Organism: Caenorhabditis elegans
Source: Gene Ontology annotations
Aspect: biological process
Evidence codes: IBA biological aspect of ancestor; IDA direct assay; IEA electronic annotation

The chemical reactions and pathways resulting in the formation of trehalose, a disaccharide that consists of two molecules of glucose and is isomeric with sucrose.

Genes annotated directly (3):
- tps-2 (Alpha,alpha-trehalose-phosphate synthase;Trehalose-6-phosphate phosphatase C-terminal domain-containing protein): involved in, IEA; IBA
- gob-1 (Trehalose-phosphatase): involved in, IDA PMID:16197937
- tps-1 (Alpha,alpha-trehalose-phosphate synthase): involved in, IEA; IBA

Identifier: GO:0005992
Synonyms: mycose biosynthesis; mycose biosynthetic process; mykose biosynthesis; mykose biosynthetic process; trehalose anabolism; trehalose biosynthesis
Parent terms: is a trehalose metabolic process; is a disaccharide biosynthetic process
